regulation of skeletal muscle contraction by calcium ion signaling
Rattus norvegicus, Gene Ontology annotations

Any process that modulates the frequency, rate or extent of skeletal muscle contraction by changing the calcium ion signals that trigger contraction.

Identifier: GO:0014722
Synonyms: regulation of skeletal muscle contraction by calcium ion signalling
Parent terms: is a regulation of skeletal muscle contraction; is a calcium-mediated signaling
Child terms with annotated genes: regulation of skeletal muscle contraction by modulation of calcium ion sensitivity of myofibril (1); regulation of skeletal muscle contraction by regulation of release of sequestered calcium ion (6)
Aspect: biological process
Evidence codes: IBA biological aspect of ancestor; ISO sequence orthology

Genes annotated directly (2):
- Dmpk (DM1 protein kinase): involved in, IBA; ISO
- Rem1 (RRAD and GEM like GTPase 1): acts upstream of or within, ISO

Further genes annotated to more specific terms (7):
Casq1 Dmd Fkbp1a Gstm2 Gstm7 Gsto1 Prkd1
